# NONHSAG004391

Organism: Homo sapiens
Source: miEAA, NPInter precursor

microRNAs (3):
- hsa-mir-122
- hsa-mir-30c-1
- hsa-mir-320a
